positive regulation of myeloid leukocyte cytokine production involved in immune response
Sus scrofa, Gene Ontology annotations

Any process that modulates the rate, frequency, or extent of the production of a cytokine that contributes to the immune response.

Identifier: GO:0061081
Parent terms: is a positive regulation of cytokine production involved in immune response
Regulates: positively regulates myeloid leukocyte cytokine production
Child terms with annotated genes: positive regulation of myeloid dendritic cell cytokine production (2); positive regulation of mast cell cytokine production (1); positive regulation of macrophage cytokine production (4)
Aspect: biological process
Evidence codes: IEA electronic annotation

Genes annotated directly (1):
- MIF (macrophage migration inhibitory factor): involved in, IEA

Further genes annotated to more specific terms (7):
CD74, DDX21, KIT, LAPTM5, RIGI, SEMA7A, WNT5A
